Disease: seborrheic dermatitis
Species: Xenopus laevis
Database: Alliance of Genome Resources disease annotations
Description: A dermatitis that is an inflammatory skin condition resulting in flaky, white to yellowish scales on oily areas such as the scalp or inside the ear, which is caused due to a combination of an over production of skin oil and irritation from a yeast Malassezia furfur. The symptoms include itching, skin lesions and scales, redness, plaques and hair loss.
Identifier: DOID:8741
Synonyms: Dermatitis Seborrheica; Seborrhea; Seborrheic Dermatitides; Seborrhoeic dermatitis; Seborrhoeic eczema; skin seborrheic
Parent terms: is a dermatitis; is a Eczematous Skin Diseases; is a Papulosquamous Skin Diseases; is a sebaceous gland disease
Evidence codes: IEA electronic annotation

Associated genes (7):
- cat.3.L (catalase, gene 3 L homeolog): marker via orthology, IEA based on CAT (Hsa)
- tlr2.L (toll like receptor 2 L homeolog): implicated via orthology, IEA based on TLR2 (Hsa)
- cat.L (catalase, gene 1 L homeolog): marker via orthology, IEA based on CAT (Hsa)
- cat.2.L (catalase, gene 2 L homeolog): marker via orthology, IEA based on CAT (Hsa)
- cat.2.S (catalase, gene 2 S homeolog): marker via orthology, IEA based on CAT (Hsa)
- tlr2.S (toll like receptor 2 S homeolog): implicated via orthology, IEA based on TLR2 (Hsa)
- cat.3.S (catalase, gene 3 S homeolog): marker via orthology, IEA based on CAT (Hsa)
